microRNA set: N-(long-chain-acyl)ethanolamine deacylase activity (GO:0047412)
Species: Mus musculus
Database: miEAA, GO Annotations indirect mature

microRNAs (5):
- mmu-miR-183-5p
- mmu-miR-1955-3p
- mmu-miR-129-5p
- mmu-miR-3065-5p
- mmu-miR-758-3p
